head development
Rattus norvegicus, Gene Ontology annotations

The biological process whose specific outcome is the progression of a head from an initial condition to its mature state. The head is the anterior-most division of the body.

Identifier: GO:0060322
Parent terms: is a animal gross anatomical part developmental process
Child terms with annotated genes: brain development (892); head morphogenesis (47); face development (62); anterior head development (6)
Aspect: biological process
Further genes annotated only to more specific terms: 921
Evidence codes: IEA electronic annotation; IMP mutant phenotype; ISO sequence orthology; ISS sequence or structural similarity

Genes annotated directly (8):
- Chd7 (chromodomain helicase DNA binding protein 7): involved in, IEA
- Flrt3 (fibronectin leucine rich transmembrane protein 3): involved in, ISS; IEA; ISO
- Ihh (Indian hedgehog signaling molecule): involved in, IEA
- Il11ra1 (interleukin 11 receptor subunit alpha 1): involved in, IEA; ISO
- Ldb1 (LIM domain binding 1): involved in, IEA; ISO
- Lhx1 (LIM homeobox 1): acts upstream of or within, ISO | involved in, ISS; IEA; ISO
- Shh (sonic hedgehog signaling molecule): involved in, IEA
- Tmem67 (transmembrane protein 67): involved in, IMP PMID:30705305

Genes annotated directly: acts upstream of or within, ISO (14):
- Ankrd11 (ankyrin repeat domain 11)
- Axin1 (axin 1)
- Diaph3 (diaphanous-related formin 3)
- Dlx5 (distal-less homeobox 5)
- Dlx6 (distal-less homeobox 6)
- Ednra (endothelin receptor type A)
- Gli2 (GLI family zinc finger 2)
- Knl1 (kinetochore scaffold 1)
- Limk2 (LIM domain kinase 2)
- Mks1 (MKS transition zone complex subunit 1)
- Mmp14 (matrix metallopeptidase 14)
- Pcnt (pericentrin)
- Pgap1 (post-GPI attachment to proteins inositol deacylase 1)
- Rpgrip1l (Rpgrip1-like)

Genes annotated directly: involved in, ISO (5):
- Ccdc32 (coiled-coil domain containing 32)
- Osr2 (odd-skipped related transcription factor 2)
- Ssbp3 (single stranded DNA binding protein 3)
- Stra6 (signaling receptor and transporter of retinol STRA6)
- Wdr11 (WD repeat domain 11)
